Set: ncoa3
Organism: Homo sapiens
Source: Harmonizome dataset GeneRIF Biological Term Annotations
Set type: biological term
Association: gene-biological term associations from literature-supported statements describing functions of genes
Measurement: association by literature curation
nuclear receptor coactivator 3. The protein encoded by this gene is a nuclear receptor coactivator that interacts with nuclear hormone receptors to enhance their transcriptional activator functions. The encoded protein has histone acetyltransferase activity and recruits p300/CBP-associated factor and CREB binding protein as part of a multisubunit coactivation complex. This protein is initially found in the cytoplasm but is translocated into the nucleus upon phosphorylation. Several transcript variants encoding different isoforms have been found for this gene. In addition, a polymorphic repeat region is found in the C-terminus of the encoded protein. [provided by RefSeq, Mar 2010] (NCBI Entrez Gene Database, 8202)

Genes (4):
ESR1, NCOA3, PIAS4, PLAC1
